Set: Ocular Toxoplasmosis
Species: Homo sapiens
Database: Harmonizome dataset DisGeNET Gene-Disease Associations
Link: https://www.disgenet.org/browser/0/1/0/C0040561
Set type: disease
Association: gene-disease associations curated from genetic association studies
Measurement: genetic association by data aggregation from genome-wide association and other genetic association studies

Genes (34):
- KIR3DS1 (killer cell immunoglobulin like receptor, three Ig domains and short cytoplasmic tail 1)
- GEM (GTP binding protein overexpressed in skeletal muscle)
- MICA (MHC class I polypeptide-related sequence A)
- IFNA1 (interferon alpha 1)
- KIR2DL3 (killer cell immunoglobulin like receptor, two Ig domains and long cytoplasmic tail 3)
- IL1A (interleukin 1 alpha)
- NOD2 (nucleotide binding oligomerization domain containing 2)
- HLA-B (major histocompatibility complex, class I, B)
- IFNG (interferon gamma)
- IL6ST (interleukin 6 cytokine family signal transducer)
- IL27 (interleukin 27)
- IL10 (interleukin 10)
- PSD (pleckstrin and Sec7 domain containing)
- TNF (tumor necrosis factor)
- TLR9 (toll like receptor 9)
- HLA-C (major histocompatibility complex, class I, C)
- IL1B (interleukin 1 beta)
- CSF2 (colony stimulating factor 2)
- PPIA (peptidylprolyl isomerase A)
- CCR5 (C-C motif chemokine receptor 5)
- IFNA13 (interferon alpha 13)
- KIR3DL1 (killer cell immunoglobulin like receptor, three Ig domains and long cytoplasmic tail 1)
- UHRF1 (ubiquitin like with PHD and ring finger domains 1)
- IL13 (interleukin 13)
- LRPPRC (leucine rich pentatricopeptide repeat containing)
- PLXNA2 (plexin A2)
- LAMC2 (laminin subunit gamma 2)
- IL6 (interleukin 6)
- IL17D (interleukin 17D)
- MYDGF (myeloid derived growth factor)
- IL27RA (interleukin 27 receptor subunit alpha)
- IL17A (interleukin 17A)
- ANXA1 (annexin A1)
- EMP1 (epithelial membrane protein 1)
